Structure: renal venous system
Species: Mus musculus
Database: Alliance of Genome Resources curated wild-type expression
Identifier: EMAPA:31450
Parent terms: part of urinary system
Child terms with annotated genes: renal medullary venous system (8); arcuate vein (3); afferent arteriole of mature renal corpuscle (11); efferent arteriole of mature renal corpuscle (9); renal vein (12)
Aspect: anatomical structure

Genes expressed here (2):
- Lyve1 (lymphatic vessel endothelial hyaluronan receptor 1): (TS24, immunohistochemistry) PMID:21181199
- Cdh11 (cadherin 11): (TS28, RNA in situ)

Further genes annotated to more specific terms (28):
Acta2, Actc1, Akr1b7, Aqp1, Cd34, Cldn6, Cpm, Crim1, Depp1, Efnb2, Egfl7, Ephb4, Igfbp5, Kcnj8, Lmo7, Lrp2, Mgp, Mmrn1, Myh11, Pkd1, Procr, Ptp4a3, Rassf9, Ren1, Sox18,
Sox7, Tgfb1i1, Thbd
